# intestinal type N enteroendocrine cell differentiation

Organism: Danio rerio
Source: Gene Ontology annotations
Aspect: biological process
Evidence codes: ISS sequence or structural similarity

The process in which relatively unspecialized cells acquire specialized structural and/or functional features of an intestinal type N enteroendocrine cell. Intestinal type N enteroendocrine cells are found in the ileum and jejunum and secrete neurotensin.

Genes annotated directly (1):
- arxa (aristaless related homeobox a): involved in, ISS

Identifier: GO:7770024
Parent terms: is a enteroendocrine cell differentiation; is a intestinal epithelial cell differentiation
